Relations of Homo sapiens ORMDL3 in curated interaction databases, through Pathway Commons

ORMDL3 interacts with APP (BioGRID) [PMID 21832049]; AQP3 (BioGRID) [PMID 33961781]; AQP6 (IntAct/BioGRID) [PMID 32296183]; ARL13B (IntAct/BioGRID) [PMID 32296183]; ATP13A3 (BioGRID) [PMID 33961781]; BSCL2 (BioGRID) [PMID 33961781]; C10orf67 (IntAct/BioGRID) [PMID 32296183]; CERS3 (IntAct/BioGRID) [PMID 32296183]; COQ8A (IntAct/BioGRID) [PMID 32296183]; CRELD1 (BioGRID) [PMID 33961781]; CSNK1D (BioGRID) [PMID 33961781]; DUSP14 (BioGRID) [PMID 33961781]; EBP (IntAct/BioGRID) [PMID 32296183]; EEF1A1 (IntAct/BioGRID/HPRD) [PMID 16169070]; ELAVL1 (BioGRID) [PMID 19322201]; ELOVL4 (IntAct/BioGRID) [PMID 32296183]; ERGIC3 (IntAct/BioGRID) [PMID 32296183]; FAM209A (IntAct/BioGRID) [PMID 32296183]; GABBR1 (BioGRID) [PMID 33961781]; GET1 (IntAct/BioGRID) [PMID 32296183]; GPR101 (IntAct/BioGRID) [PMID 32296183]; GPR152 (IntAct/BioGRID) [PMID 32296183]; HNRNPH1 (BioGRID) [PMID 26760575]; HOOK2 (IntAct) [PMID 34882091]; HSD17B13 (IntAct/BioGRID) [PMID 32296183].
ORMDL3 interacts with KCNK5 (IntAct/BioGRID) [PMID 32296183]; LEPROTL1 (IntAct/BioGRID) [PMID 32296183]; LMNA (BioGRID) [PMID 24623722]; LNX1 (BioGRID) [PMID 22889411]; MAGEA8 (BioGRID) [PMID 33961781]; MTIF3 (IntAct/BioGRID) [PMID 32296183]; PDE2A (BioGRID) [PMID 33087821]; PTPN11 (IntAct/BioGRID) [PMID 27229929]; REEP2 (IntAct/BioGRID) [PMID 32296183]; RETREG3 (IntAct/BioGRID) [PMID 32296183]; RNF5 (IntAct/BioGRID) [PMID 32296183]; ROM1 (IntAct/BioGRID) [PMID 32296183]; SELENBP1 (BioGRID) [PMID 33961781]; SLC10A1 (IntAct/BioGRID) [PMID 32296183]; SLC18A2 (BioGRID) [PMID 33961781]; SLC1A1 (IntAct/BioGRID) [PMID 28514442, 33961781]; SLC22A4 (BioGRID) [PMID 33961781]; SLC22A9 (IntAct/BioGRID) [PMID 28514442]; SLC2A12 (IntAct/BioGRID) [PMID 28514442]; SLC35C2 (IntAct/BioGRID) [PMID 32296183]; SLC5A6 (BioGRID) [PMID 33961781]; SLC7A1 (IntAct/BioGRID) [PMID 32296183]; SPRY4 (IntAct/BioGRID) [PMID 28514442, 33961781]; SPTLC1 (IntAct/DIP/BioGRID) [PMID 20182505, 30529276]; SV2A (BioGRID) [PMID 33961781].
ORMDL3 interacts with SYT2 (IntAct/BioGRID) [PMID 32296183]; SYVN1 (BioGRID) [PMID 31477895]; TCTN3 (IntAct/BioGRID) [PMID 26638075]; TGM3 (BioGRID) [PMID 33961781]; TMEM237 (IntAct/BioGRID) [PMID 32296183]; WDR5 (BioGRID) [PMID 33022573]; ZRANB1 (BioGRID) [PMID 35944360].
ORMDL3 is in a complex with SPTLC1 (CORUM) [PMID 20182505].